# LINC01551

Organism: Homo sapiens
Source: miEAA, miRTarBase mature

microRNAs (9):
hsa-miR-4743-5p hsa-miR-3672 hsa-miR-129-5p hsa-miR-6812-3p hsa-miR-1288-3p hsa-miR-4294 hsa-miR-4754 hsa-miR-8055 hsa-miR-6864-3p
